Organism: Mus musculus
Source: miEAA, NPInter mature

microRNAs (3):
- mmu-miR-1188-5p
- mmu-miR-1958
- mmu-miR-298-5p

microRNA set: Tmem109
